Organism: Homo sapiens
Source: Harmonizome dataset GO Molecular Function Annotations 2015
Set type: molecular function

Genes (12):
- SLC5A2 (solute carrier family 5 member 2)
- SLC2A14 (solute carrier family 2 member 14)
- SLC2A9 (solute carrier family 2 member 9)
- SLC2A2 (solute carrier family 2 member 2)
- PPBP (pro-platelet basic protein)
- SLC2A4 (solute carrier family 2 member 4)
- SLC2A6 (solute carrier family 2 member 6)
- SLC2A8 (solute carrier family 2 member 8)
- SLC2A1 (solute carrier family 2 member 1)
- SLC2A5 (solute carrier family 2 member 5)
- SLC2A3 (solute carrier family 2 member 3)
- SLC5A1 (solute carrier family 5 member 1)

Gene set: glucose transmembrane transporter activity
Catalysis of the transfer of the hexose monosaccharide glucose from one side of the membrane to the other. (Gene Ontology, GO_0005355)
Link: http://amigo.geneontology.org/amigo/term/GO:0005355
